Organism: Homo sapiens
Source: DSigDB
Evidence: PubChem bioassay activity

Targets (1):
- NFE2L2 (NFE2 like bZIP transcription factor 2): Ratio Potency (uM) 25.2302 uM; Ratio Potency (uM) 31.8365 uM

Compound: bendiocarb
